# JRKL (JRK like)

Organism: Homo sapiens
Source: ChEA3 tissue library, liver
Content: genes co-expressed with the factor in samples of this tissue

Co-expressed genes (300):
SNHG28, LRRC34, THSD1, ANKRD26P3, RDM1, RPS29P26, ELOCP15, ELOCP8, RP4-592A1.2, TBC1D19, RP6-159A1.2, RPL39P31, ZBTB6, ANKIB1, CTC-273B12.7, RP11-396C23.3, ZSCAN20, ZNF350, KDM4D, KIRREL2, PRKCI, TAAR8, RAD51AP2, AC113404.1, B3GNTL1P2,
NEK11, RP11-250H24.6, ZNF146, GOLGA2P10, RP11-529F4.1, SCRN1, ANKRD42, COX5BP2, WDR47, RAB23, RP11-472E5.3, WASH4P, RP11-679I18.4, SEPTIN2, GALNT7, YAP1, SPTLC1, ZNF304, TRPC1, CRACDL, ZKSCAN8P1, CSNK2A1, RP11-341B24.3, COPB2, EPPIN-WFDC6,
XXYLT1, CTTNBP2NL, TDG, IL12A, PYGO1, NIBAN2, KIAA0753, XXYAC-YRM2136_A.2, TVP23C-CDRT4, RBM4B, SLC71A2, MAP6D1, LRIF1, ADAM17, ZNF317P1, MED17, AP2B1, THAP12, MEAK7, CSNK1A1, EFCAB7, RP11-989E6.13, NANP, DRAM1, ABC7-42391500H16.4,
LARP6, DYNC1LI2, KCTD11, GRPEL2, RPL30P2, KLC2, WWTR1, SNX12, ZBED5, YKT6, MAGEE1, PRDM4, L3MBTL3, FAM220A, KIAA1143, PTBP3, RMP64, SMARCA5, KIRREL1, USP32P3, PALB2, STX6, NLGN2, KCTD9, EXOC6B,
OBI1, PICALM, ZNF322, RAB6A, GTF3C4, FBXL19, ZRANB2, PFN2, ULBP3, ZNF629, LAYN, AC231657.1, IFT80, TEAD1, TMEM237, RYK, RP11-465B22.3, FXR1, MTHFD1L, VN1R81P, C22orf23, ZNF404, CTD-2331H12.8, SSR3, MAML2,
BTBD3, MSANTD4, ZDHHC20, TSLIG3A, THAP2, BBS12, DNAJC13, FAM90A1, FZD6, RASA1, RP11-529A4.4, HNRNPA1P59, TP53BP1, ADSS2, IPO7, BOLA3P1, KNOP1P1, CSDE1, MAP4K5, RP11-863K10.4, GNB3, CDV3, ARCN1, ACTR2, RP11-341G5.2,
EDIL3, ZNF137P, FAP, ODF2, FKTN, AC006987.4, AC009237.17, AC009238.7, IGLV5-52, RAB11FIP5, EDRF1, PPP2R3A, AC244489.1, POLR3D, TICAM2, ARB2A, CFAP58, SYNCRIP, NPIPA8, PIH1D2, CLIP2, GPR107, ZSCAN12, EIF3EP1, PACC1,
EXD2, HOXB2, DCTN5, SPIN1, TMF1, ZSCAN9, NANOGNBP2, SOCS4, ZNF664, SHC3, PRRC1, YWHAG, FKBP10, SPDYE6, ZSCAN32, VEZT, ADAM10, DESI2, RNMT, DYRK2, HNRNPA1P16, MAP3K7, LIMA1, TCTN2, OR2K2,
PCDHGA1, ZNF14, RP11-109L13.1, AMMECR1L, WDR82, SPIN4, GTF2IP1, ACTR8, ZNF300, MYADML2, ZNF132, MFN1, RGS20, ALDH1L2, ITPRIPL2, MTMR2, GTF2IP4, ADAM9, NAA40, GTF3C2, LSM11, ZNF845, OSBPL3, ATP2C1, GNB4,
EIF4G2, HNRNPK, BDNF, WASHC2C, DYNC1I2, CHPF2, FGF7, ZNHIT6, FZD7, CTF1, GTF2H2C, ETAA1, ADO, ZNF532, CFAP184, ZBTB41, XPOT, TWSG1, RIMKLB, GYG1, MYOF, RNF145, TMEM132A, ZNF204P, LRP11,
GPX8, KPNA6, CHN1, CLSTN1, U2SURP, CACNB3, COL16A1, ZNF561, PGBD1, WASHC2A, PDCL, MICAL2, GNA12, CAMSAP2, MEX3C, ATP2B4, ZBTB1, CYTH3, SYNC, CDK2, PLXNA1, ARHGEF17, ZNF174, FOXC1, RPL7AP10,
HOXA1, ANKRD13C, EEF1G, CTHRC1, P3H3, DAZ2, PRPS1P2, COPG1, DBIL5P, SPTY2D1, FSCN2, UCP3, SOCS5, CLIC4, TOPBP1, PIGCP1, FOXD1, NTAN1P2, GARIN1A, COPB1, INTS4, RP11-274B21.5, CTC-281F24.5, ZNF354C, BZW1
